TG(18:3(6Z,9Z,12Z)/16:0/18:3(9Z,12Z,15Z))
Homo sapiens, Harmonizome dataset HMDB Metabolites of Enzymes

Link: http://www.hmdb.ca/metabolites/HMDB52880
Set type: metabolite
Association: protein-metabolite associations by manual literature curation
Measurement: association by literature curation

Genes (34):
DGAT1, DGAT2, MOGAT2, APOC3, LIPA, PNLIP, PLB1, CES1, MOGAT1, MOGAT3, PNLIPRP2, APOA4, LIPE, LPL, CPT1B, APOE, CD36, SLC27A1, PNPLA4, MGLL, LIPC, PNPLA3, APOA5, LIPF, P4HB,
APOA1, CEL, CETP, CPT1A, LIPG, APOB, MTTP, CPT2, PNLIPRP1
